# Decreased Granulosa Cell Proliferation MP:0031018

Organism: Mus musculus
Source: Enrichr library MGI Mammalian Phenotype Level 4 2024
Set type: genes associated with a phenotype
Resource: http://www.informatics.jax.org/

Genes (9):
Ntrk2, Atr, Crybb2, Gja1, Foxl2, Bmi1, Taf4b, Irs2, Cpeb3
